negative regulation of cytotoxic T cell degranulation
Macaca mulatta, Gene Ontology annotations

Any process that stops, prevents, or reduces the rate of cytotoxic T cell degranulation.

Identifier: GO:0043318
Synonyms: down regulation of cytotoxic T cell degranulation; down-regulation of cytotoxic T cell degranulation; downregulation of cytotoxic T cell degranulation; negative regulation of cytotoxic T cell granule exocytosis; negative regulation of cytotoxic T lymphocyte degranulation; negative regulation of cytotoxic T lymphocyte granule exocytosis
Parent terms: is a negative regulation of T cell mediated cytotoxicity; is a negative regulation of leukocyte degranulation; is a regulation of cytotoxic T cell degranulation
Regulates: negatively regulates cytotoxic T cell degranulation
Aspect: biological process
Evidence codes: IEA electronic annotation

Genes annotated directly (1):
- NCKAP1L (NCK associated protein 1 like): involved in, IEA
